GO term: adenylylsulfate kinase activity
Species: Mus musculus
Database: Gene Ontology annotations
Description: Catalysis of the reaction: adenosine 5'-phosphosulfate + ATP = 3'-phosphoadenylyl sulfate + ADP + H+.
Identifier: GO:0004020
Synonyms: adenosine-5'-phosphosulfate 3'-phosphotransferase activity; adenosine-5'-phosphosulphate 3'-phosphotransferase activity; adenylyl-sulfate kinase activity; adenylyl-sulphate kinase activity
Parent terms: is a kinase activity; is a phosphotransferase activity, alcohol group as acceptor
Aspect: molecular function
Evidence codes: IBA biological aspect of ancestor; IDA direct assay; IEA electronic annotation; IMP mutant phenotype; ISO sequence orthology

Genes annotated directly (2):
- Papss2 (3'-phosphoadenosine 5'-phosphosulfate synthase 2): enables, IDA PMID:10559207; IMP PMID:230515; IEA; IBA
- Papss1 (3'-phosphoadenosine 5'-phosphosulfate synthase 1): enables, IDA PMID:12414806; IDA (part of 3'-phosphoadenosine 5'-phosphosulfate biosynthetic process) PMID:7493984; IDA (part of 3'-phosphoadenosine 5'-phosphosulfate biosynthetic process) PMID:9545271; IEA; 2 more
